Compound: PD006126
Species: Homo sapiens
Database: Probes & Drugs

Targets (5):
- ADAM17 (ADAM metallopeptidase domain 17): biochemical pActivity 8.0
- MMP13 (matrix metallopeptidase 13): biochemical pActivity 5.77
- MMP2 (matrix metallopeptidase 2): biochemical pActivity 5.89
- MMP8 (matrix metallopeptidase 8): biochemical pActivity 5.57
- MMP9 (matrix metallopeptidase 9): biochemical pActivity 5.2
